GO term: endoplasmic reticulum palmitoyltransferase complex
Species: Saccharomyces cerevisiae S288C
Database: Gene Ontology annotations
Description: A complex of the endoplasmic reticulum that catalyzes S-palmitoylation, the addition of palmitate (C16:0) or other long-chain fatty acids to proteins at a cysteine residue.
Identifier: GO:0031211
Parent terms: is a palmitoyltransferase complex; is a endoplasmic reticulum protein-containing complex
Aspect: cellular component
Evidence codes: IBA biological aspect of ancestor; IPI physical interaction

Genes annotated directly (2):
- SHR5 (Shr5p): part of, IPI PMID:12193598; IPI with ERF2 PMID:12193598; IBA
- ERF2 (palmitoyltransferase ERF2): part of, IPI PMID:12193598; IPI with SHR5 PMID:12193598
